# Gastrointestinal mucositis

Organism: Homo sapiens
Source: Enrichr library DisGeNET
Set type: genes associated with a disease
Resource: https://www.disgenet.org

Genes (40):
- BTF3P11 (basic transcription factor 3 pseudogene 11)
- PLA2G1B (phospholipase A2 group IB)
- ERCC2 (ERCC excision repair 2, TFIIH core complex helicase subunit)
- CSF2 (colony stimulating factor 2)
- H2AX (H2A.X variant histone)
- IL4 (interleukin 4)
- ABCC4 (ATP binding cassette subfamily C member 4 (PEL blood group))
- MGMT (O-6-methylguanine-DNA methyltransferase)
- MAPK1 (mitogen-activated protein kinase 1)
- TNF (tumor necrosis factor)
- KDR (kinase insert domain receptor)
- ERCC1 (ERCC excision repair 1, endonuclease non-catalytic subunit)
- SOD2 (superoxide dismutase 2)
- DPYD (dihydropyrimidine dehydrogenase)
- PLG (plasminogen)
- TNFRSF11B (TNF receptor superfamily member 11b)
- TYMS (thymidylate synthetase)
- EPHB2 (EPH receptor B2)
- CHPT1 (choline phosphotransferase 1)
- FGF7 (fibroblast growth factor 7)
- CSF3 (colony stimulating factor 3)
- NOD2 (nucleotide binding oligomerization domain containing 2)
- UGT1A1 (UDP glucuronosyltransferase family 1 member A1)
- ABCG2 (ATP binding cassette subfamily G member 2 (JR blood group))
- TGFB2 (transforming growth factor beta 2)
- IL33 (interleukin 33)
- ABCB1 (ATP binding cassette subfamily B member 1)
- MBL2 (mannose binding lectin 2)
- TGFB1 (transforming growth factor beta 1)
- MTHFR (methylenetetrahydrofolate reductase)
- GLP2R (glucagon like peptide 2 receptor)
- YWHAZ (tyrosine 3-monooxygenase/tryptophan 5-monooxygenase activation protein zeta)
- PLB1 (phospholipase B1)
- IL1RN (interleukin 1 receptor antagonist)
- DHDDS (dehydrodolichyl diphosphate synthase subunit)
- CYP3A4 (cytochrome P450 family 3 subfamily A member 4)
- XRCC1 (X-ray repair cross complementing 1)
- HMGB1 (high mobility group box 1)
- GCG (glucagon)
- MTX1 (metaxin 1)
